microRNA set: NONHSAG020737
Species: Homo sapiens
Database: miEAA, NPInter mature

microRNAs (18):
hsa-miR-106a-3p, hsa-miR-106b-3p, hsa-miR-20b-3p, hsa-miR-302a-3p, hsa-miR-302b-3p, hsa-miR-302d-3p, hsa-miR-302e, hsa-miR-372-3p, hsa-miR-373-3p, hsa-miR-4735-5p, hsa-miR-519d-3p, hsa-miR-520a-5p, hsa-miR-520b-3p, hsa-miR-520c-3p, hsa-miR-520d-5p, hsa-miR-520e-3p, hsa-miR-526b-3p, hsa-miR-93-3p
